DCDC2B (Homo sapiens): relations recorded in curated interaction databases

DCDC2B interacts with BANP (IntAct/BioGRID) [PMID 25416956]; CYSRT1 (IntAct/BioGRID) [PMID 32296183]; FAT3 (IntAct/BioGRID) [PMID 28514442, 33961781]; FAT4 (IntAct/BioGRID) [PMID 28514442, 33961781]; FHL2 (IntAct/BioGRID) [PMID 28514442, 33961781]; FHL3 (IntAct/BioGRID) [PMID 25416956, 32296183]; FHL5 (IntAct/BioGRID) [PMID 32296183]; FRS3 (IntAct/BioGRID) [PMID 32296183]; HMGN1 (IntAct/BioGRID) [PMID 30021884]; HSF2BP (IntAct/BioGRID) [PMID 32296183]; HSPA8 (IntAct/BioGRID) [PMID 28514442, 33961781]; KRT40 (IntAct/BioGRID) [PMID 25416956]; KRTAP3-3 (IntAct/BioGRID) [PMID 32296183]; MTUS2 (IntAct/BioGRID) [PMID 25416956]; PCDH20 (IntAct/BioGRID) [PMID 28514442]; PSMG3 (IntAct/BioGRID) [PMID 28514442]; PSMG4 (IntAct/BioGRID) [PMID 28514442, 33961781]; RBPMS (IntAct/BioGRID) [PMID 25416956]; TNFAIP2 (BioGRID) [PMID 35831314]; ZNF574 (IntAct/BioGRID) [PMID 32296183].